Organism: Drosophila melanogaster
Source: Alliance of Genome Resources disease annotations
Evidence codes: IEA electronic annotation

Associated genes (20):
- daw (dawdle): marker via orthology, IEA based on Inhba (Rno)
- Ptp69D (Protein tyrosine phosphatase 69D): marker via orthology, IEA based on Ptprc (Rno)
- babo (baboon): marker via orthology, IEA based on Acvr1c (Rno)
- ktub (king tubby): implicated via orthology, IEA based on TUB (Hsa)
- Hr96 (Hormone receptor-like in 96): marker via orthology, IEA based on Vdr (Rno)
- Prps (Phosphoribosyl pyrophosphate synthetase): implicated via orthology, IEA based on PRS4 (Sce)
- Src64B (Src oncogene at 64B): marker via orthology, IEA based on Lck (Rno)
- CG3662 (uncharacterized protein): implicated via orthology, IEA based on ITM2B (Hsa)
- Elk (Eag-like K[+] channel): marker via orthology, IEA based on Kcnh8 (Rno)
- Src42A (Src oncogene at 42A): marker via orthology, IEA based on Lck (Rno)
- ldd (lipid droplet defective): implicated via orthology, IEA based on ABCA4 (Hsa)
- CG30495 (uncharacterized protein): implicated via orthology, IEA based on RDH11 (Hsa)
- POSH (Plenty of SH3s): marker via orthology, IEA based on Sh3rf1 (Rno)
- CG14995 (uncharacterized protein): implicated via orthology, IEA based on CFAP410 (Hsa)
- AsnS (Asparagine synthetase): marker via orthology, IEA based on Asns (Rno)
- Syx1A (Syntaxin 1A): implicated via orthology, IEA based on STX3 (Hsa)
- Actbeta (Activin-beta): marker via orthology, IEA based on Inhba (Rno)
- CG15208 (uncharacterized protein): implicated via orthology, IEA based on CFAP410 (Hsa)
- CG30491 (uncharacterized protein): implicated via orthology, IEA based on RDH11 (Hsa)
- CG3842 (uncharacterized protein): implicated via orthology, IEA based on RDH11 (Hsa)

Further genes annotated to more specific terms (132):
- tj (traffic jam)
- Nmdar2 (NMDA receptor 2)
- Ca-Ma2d (Ca[2+] channel Muscle-specific alpha2/delta subunit)
- CG9701 (uncharacterized protein)
- Klp68D (Kinesin-like protein at 68D)
- Galphai (G protein alpha subunit i)
- CG42366 (uncharacterized protein)
- CG45067 (uncharacterized protein)
- Nek2 (Nek2)
- BBS8 (Bardet-Biedl syndrome 8)
- Cat (Catalase)
- Sema2a (Semaphorin 2a)
- Sod3 (Superoxide dismutase 3)
- CG17841 (uncharacterized protein)
- Spn85F (Serpin 85F)
- oc (ocelliless)
- CatB (Catalase B)
- CngB (Cyclic nucleotide-gated ion channel subunit B)
- Poc1 (Proteome of centrioles 1)
- CG5921 (uncharacterized protein)
- Prp8 (pre-mRNA processing factor 8)
- Hex-t1 (Hexokinase testis 1)
- TFAM (mitochondrial transcription factor A)
- CG43366 (uncharacterized protein)
- CAH9 (Carbonic anhydrase 9)
- ss (spineless)
- Topors (Topoisomerase I-interacting protein)
- Timp (Tissue inhibitor of metalloproteases)
- Prp16 (pre-mRNA processing factor 16)
- CG13251 (uncharacterized protein)
- kto (kohtalo)
- Brr2 (Brr2 U5 snRNP complex subunit)
- Pde6 (Phosphodiesterase 6)
- ras (raspberry)
- CG10657 (uncharacterized protein)
- Best2 (Bestrophin 2)
- List (Lithium-inducible SLC6 transporter)
- Idh3g (Isocitrate dehydrogenase (NAD(+)) 3 non-catalytic subunit gamma)
- rdgB (retinal degeneration B)
- uex (unextended)
- CG1103 (uncharacterized protein)
- Oseg6 (Outer segment 6)
- crb (crumbs)
- CG1113 (uncharacterized protein)
- U4-U6-60K (U4-U6 small nuclear riboprotein factor 60K)
- sws (swiss cheese)
- Hr51 (Hormone receptor 51)
- CG12531 (uncharacterized protein)
- eys (eyes shut)
- Hex-A (Hexokinase A)
- PIG-T (Phosphatidylinositol glycan anchor biosynthesis class T)
- Rim (Rab3 interacting molecule)
- Cad87A (Cadherin 87A)
- CG18605 (uncharacterized protein)
- promL (prominin-like)
- Cln7 (Cln7)
- CG4025 (uncharacterized protein)
- Prp6 (pre-mRNA processing factor 6)
- Prp31 (Pre-mRNA processing factor 31)
- HisT (Histamine transporter)
- Cad88C (Cadherin 88C)
- CG15111 (uncharacterized protein)
- ninaB (neither inactivation nor afterpotential B)
- Idh3a (Isocitrate dehydrogenase 3a)
- Meltrin (meltrin)
- HisRS (Histidyl-tRNA synthetase)
- Oseg2 (Outer segment 2)
- alpha-Cat (alpha Catenin)
- IFT43 (Intraflagellar transport 43)
- krz (kurtz)
- Arl6 (ADP ribosylation factor-like 6)
- Ndae1 (Na[+]-driven anion exchanger 1)
- prom (prominin)
- CG1847 (uncharacterized protein)
- htl (heartless)
- Idh3b (Isocitrate dehydrogenase 3b)
- Cralbp (Cellular retinaldehyde binding protein)
- Dhdds (Dehydrodolichyl diphosphate synthase subunit)
- Hgsnat (Heparan-alpha-glucosaminide N-acetyltransferase)
- Rx (Retinal Homeobox)
- ReepB (Receptor expression enhancing protein B)
- Cad86C (Cadherin 86C)
- ninaE (neither inactivation nor afterpotential E)
- btl (breathless)
- Prp3 (Precursor RNA processing 3)
- Klc (Kinesin light chain)
- Cib2 (Calcium and integrin binding family member 2)
- ck (crinkled)
- cyst (cysts)
- CG10907 (uncharacterized protein)
- Cln3 (Cln3)
- Bug22 (Basal body up regulated gene 22)
- c12.2 (c12.2)
- Cad74A (Cadherin 74A)
- Hex-t2 (Hexokinase testis 2)
- CG34357 (uncharacterized protein)
- Pten (Phosphatase and tensin homolog)
- sn (singed)
- Pcyt2 (Phosphocholine cytidylyltransferase 2)
- CG4960 (uncharacterized protein)
- CG15923 (uncharacterized protein)
- Hex-C (Hexokinase C)
- CG11760 (uncharacterized protein)
- dysc (dyschronic)
- CAH7 (Carbonic anhydrase 7)
- CngA (Cyclic nucleotide-gated ion channel subunit A)
- rempA (reduced mechanoreceptor potential A)
- Best3 (Bestrophin 3)
- dnd (dead end)
- unc-119 (unc-119)
- Root (Rootletin)
- TTLL5 (Tubulin tyrosine ligase-like 5)
- CG7755 (uncharacterized protein)
- HtrA2 (HTRA2-related serine protease)
- mt:ATPase6 (mitochondrial ATPase subunit 6)
- MAPk-Ak2 (MAP kinase activated protein-kinase-2)
- CG5958 (uncharacterized protein)
- Epg5 (ectopic P-granules autophagy protein 5)
- Sod1 (Superoxide dismutase 1)
- Ca-alpha1D (Ca[2+]-channel protein alpha[[1]] subunit D)
- Sans (Scaffold protein containing ankyrin repeats and SAM domain)
- AIF (Apoptosis inducing factor)
- Cad99C (Cadherin 99C)
- Best1 (Bestrophin 1)
- dare (defective in the avoidance of repellents)
- Cerk (Ceramide kinase)
- Rrp4 (Rrp4)
- CG2100 (uncharacterized protein)
- Tsp33B (Tetraspanin 33B)
- Pcyt1 (Phosphocholine cytidylyltransferase 1)
- Cc2d2a (Coiled-coil and C2 domain containing 2A)
- TMEM216 (Transmembrane protein 216)

Disease: fundus dystrophy
A group of disorders involving predominantly the posterior portion of the ocular fundus, due to degeneration in the sensory layer of the RETINA; RETINAL PIGMENT EPITHELIUM; BRUCH MEMBRANE; CHOROID; or a combination of these tissues.
Identifier: DOID:8501
Synonyms: retinal dystrophies; Retinal Dystrophy
Parent terms: is a eye disease; is a retinal degeneration
Child terms with annotated genes: cone-rod dystrophy (26); Bothnia retinal dystrophy (3); Boucher-Neuhauser syndrome (1); retinitis pigmentosa (121); fundus albipunctatus (3); dystrophies primarily involving the retinal pigment epithelium (3); hereditary retinal dystrophy (4); Retinal Dystrophy, Early Onset Severe (1)
